mmu-miR-720
Mus musculus, RegNetwork

Targets (70):
5930403N24Rik, Abhd15, Atp12a, Bmf, Cd52, Chd4, Clmb, Cnot12, Csnk2a2, Dcun1d4, Efna1, Eif4ebp1, Epx, Ern1, Fbxl5, Fosb, Fyn, Galnt1, Grik2, Hnrnpa2b1, Iffo2, Il1rapl2, Khdc4, Klhl29, Kremen2,
Lamc2, Lyz3, Macf1, Marchf10, Mpz, Myom1, Ndufa2, Nell2, Ntrk2, Oas1d, Otx1, Pcsk6, Pdk1, Pipox, Pkp4, Ppp2r5c, Prmt5, Racgap1, Rad51d, Ralgps1, Rnase1, Rnf20, Rps6kc1, Rusc2, Scarb2,
Sec22b, Senp1, Sftpc, Shisa9, Slc10a4-ps, Snx2, Stac, Thoc3, Trim41, Trim46, Tspyl2, Ttc17, Ttc23, Unc13b, Usp28, Vdac3, Wdfy3, Zcchc13, Zfp644, Zscan20
